# Thickened Ears

Organism: Homo sapiens
Source: Harmonizome dataset DisGeNET Gene-Disease Associations
Set type: disease
Association: gene-disease associations curated from genetic association studies
Measurement: genetic association by data aggregation from genome-wide association and other genetic association studies

Genes (7):
KCNH1, PTCH1, ABCC8, ASXL1, ATP6V1B2, TAF1, KCNJ11

Link: https://www.disgenet.org/browser/0/1/0/C4024168
